Organism: Homo sapiens
Source: Harmonizome dataset DISEASES Text-mining Gene-Disease Association Evidence Scores
Set type: disease
Association: gene-disease associations from automated text-mining of biomedical literature
Measurement: association by text-mining

Genes (23):
CDX4, TOM1, SHMT1, ASRGL1, DLX4, POMP, CDKN1C, CDX1, LEF1, BCR, TYMS, CDKN2B, B2M, MTR, CDX2, CD34, ABCG2, EVPL, DDR1, THBS2, CR2, FGA, CDK2

Set: adult acute lymphocytic leukemia
